Organism: Homo sapiens
Source: DisGeNET, all sources
Class: Disease or Syndrome

Score below 0.1, mostly text-mined (8):
- AGTR1 (angiotensin II receptor type 1)
- FCGR3A (Fc gamma receptor IIIa)
- FCGR3B (Fc gamma receptor IIIb)
- IL17A (interleukin 17A)
- CXCL10 (C-X-C motif chemokine ligand 10)
- MPO (myeloperoxidase)
- NCAM1 (neural cell adhesion molecule 1)
- IL17F (interleukin 17F)

Disease: Glomerulitis (disorder)
UMLS: C0017657
